Organism: Homo sapiens
Source: Harmonizome dataset HuBMAP ASCT+B Annotations
Set type: cell type
Association: gene-cell type associations from curated genetic association studies
Measurement: association by various assays and literature curation

Genes (8):
GATA2, MS4A3, IL5RA, HPGDS, FUT4, HDC, CPA3, CLC

Set: Blood_CT2_eosinophil
Link: http://purl.obolibrary.org/obo/CL_0000771
